Organism: Homo sapiens
Source: Enrichr library Jensen TISSUES
Set type: genes or proteins expressed in a tissue or cell type
Resource: http://tissues.jensenlab.org/

Genes (52):
A2M, ABCA12, ACHE, AFP, ALB, AQP3, AQP8, AQP9, B2M, CD40LG, CD79A, CRP, CSH1, CSH2, CXCL8, ENG, EPHA1, F3, FANCB, GLS2, HEXA, IGF1, IGF2, IGFBP1, IGFBP3,
IL1B, INS, ITGB1, KIT, LGALS1, MMP8, NANOG, NT5E, OXT, PAEP, PAPPA, PGF, PNLIP, POU5F1, PRINS, PRL, REN, RHCE, RHD, S100A12, SERPINA1, SERPINH1, SOX2, SRPX2, THY1,
TNF, UROD

Gene list: Amniotic_fluid
